TIGD4 (tigger transposable element derived 4)
Homo sapiens, ChEA3 tissue library, skin

Content: genes co-expressed with the factor in samples of this tissue

Co-expressed genes (300):
SNX18P9, CCL25, RP11-126O22.9, RP11-126O22.6, RP11-126O22.4, RP11-126O22.11, ALPI, OR1R1, RP11-126O22.10, CTD-2278I10.6, ELK2BP, CYP4F27P, HSD3BP4, AC079776.6, C1QTNF8, CDHR5, KRT8P20, ABCG8, RP11-320N7.1, POM121L3P, RP11-261C10.8, VN1R13P, GAGE13, LCT, GUCA2A,
KRT8P7, RNF186, RP11-738O11.13, OR2R1P, RARRES2P6, CDHR2, RP11-388G3.1, REG1B, MEP1A, APOA4, SLC6A19, ACY3, GAGE12H, RP11-329N22.2, PRAMEF31P, ENPP7, SERBP1P4, CACYBPP3, RP11-486O13.3, MRPS21P1, RP11-164C12.1, RP11-368M16.5, IGKV1OR10-1, RP11-407N17.3, UGT2A3,
RHBDF1P1, CRISP1, CLRN3, SMIM24, CYP2C19, UGT2B17, RP11-166N6.3, DPYS, MEP1B, RP4-809F18.1, APOB, OR8B12, SI, RP11-1094M14.7, Z83313.1, NTSR2, RP11-314A15.2, AQP10, RPL13P4, RP11-494M8.1, AC010646.3, C4orf51, ZC2HC1B, RBP2, POLR2MP1,
CSPG4P3Y, CUBNP2, CTB-23I7.2, GPA33, RP11-433A19.2, RP5-837I24.1, FABP1, ORM1, CSPG4P4Y, RP6-159A1.2, RP11-290H9.2, DPEP1, GUCA2B, UTS2, RP11-747H12.3, AC018892.9, MTATP8P2, DKKL1, ZNF402P, CKS1BP6, MYO1A, KRT8P31, NR0B2, BAAT, PPBP,
RP11-365H23.1, SOX8, AC108059.4, VCX, RP11-402P6.12, PASD1, AOC1, PKDREJ, YBX3P1, TLX1, RGS16, FGG, CTC-295J13.3, BNIP5, PAICSP6, RHOT1P2, MUC17, CATSPERZ, RP11-146E13.5, CYP3A4, SLC13A2, RCC2P4, CYCSP45, RP11-446H18.1, CBX3P1,
RP11-535M15.2, RP11-112J1.1, GAGE2A, ALDOB, OC90, CTBP2P7, FOLH1, CD300A, ALB, FCAMR, SNHG32, ISX, SLC28A1, C11orf86, PAICSP4, OR13C6P, ARK2C, RP4-595K12.2, RP11-81A1.3, NOP14, RP11-141P6.1, EFNA2, RP11-566F5.1, CCNP, MGAM,
CPNE6, KRT18P15, GLRX3P2, RP5-916O11.3, ADCY1, ZNF511-PRAP1, ASPDH, RP11-193H5.7, SLC39A5, TUBA3C, MYO7B, SHISA2, U82695.5, RP11-702C7.2, BTNL8, CLCA1, WBP1, RP11-341D18.2, CXorf49, CXorf49B, NHP2P1, PRPF6, RP11-351E7.2, KIR2DS2, VDAC1P8,
HNRNPA1P46, MTTP, UGT2B7, ANP32BP2, RP11-488L18.3, GAPDHP2, NTS, CTD-2012J19.1, TPM3P8, BCAP31P1, APOC3, RP5-875O13.6, TRGV5P, MLN, RP11-491H9.3, AC114812.5, CTB-60B18.10, RP11-115N12.1, CTD-2083E4.5, CTD-2319I12.10, RPS10-NUDT3, AC090602.2, OLIG1, ACE2, RP11-730G20.2,
ASPSCR1, ZNRF2P1, RP1-4G17.5, RP11-272L13.2, CDC5L, OR8B1P, RP5-1059H15.1, CH17-140K24.8, LA16C-60H5.7, RP5-1106E3.1, DIRC3, CTA-313A17.2, SLC4A1, IL12RB2, CREB3L3, PYCR2, EIF1P3, FEM1A, FOXN4, ENTPD8, ASPNAT, HNRNPA1P43, SH3GL1P3, RP5-1147A1.2, KCNK12,
ZBTB12, ACTN4P1, RP11-77K12.7, FAM217A, OR52A1, PGM1, IMMTP1, RP11-305B6.1, RP11-38O23.4, NF1P10, ACRBP, TCEAL5, NELL1, AGXT2, YY1, MALRD1, FAM163A, SYCE2, FMC1-LUC7L2, TRGV5, SNRPEP4, AC139103.1, NOP56, RP11-371E8.4, RP11-76H14.2,
CSAG1, LDHAP5, RP11-421E17.4, RRP1, RPL35P3, NHLRC1, BRD7P2, CLEC2L, MSI1, LILRA3, ZNF970P, ATP6V0E1P3, F8A2, GPX1P1, KRT18P34, LRAT, LAG3, GON4L, DNAJB5P1, MTHFD2P7, RP11-324H7.1, CHGB, ZNF541, RP11-45M22.4, RPL35P1,
LA16C-306E5.1, BICRA, ANKRD26P1, FCGR2A, CHRNB2, PGK2, TTL, CFAP251, MAGEC1, RP3-406A7.5, GS1-115G20.2, PARD6A, CTD-2134P3.2, COX7C, XCL1, PWWP3B, SH2D4B, AC006014.7, RPL18AP2, ITGA10, GAPDHP24, CEBPZ, DDX39B, PSMA6P2, GGA3
